uropod (GO:0001931)
Mus musculus, miEAA, GO Annotations indirect mature

microRNAs (12):
- mmu-miR-1199-5p
- mmu-miR-19b-3p
- mmu-miR-669f-3p
- mmu-miR-495-3p
- mmu-miR-3069-3p
- mmu-miR-15a-5p
- mmu-miR-3093-3p
- mmu-miR-1912-3p
- mmu-miR-124-3p
- mmu-miR-30e-5p
- mmu-miR-1192
- mmu-miR-3095-3p
